Gene set: HSP90AB1
Organism: Homo sapiens
Source: Harmonizome dataset Hub Proteins Protein-Protein Interactions
Set type: hub protein
Association: protein-hub protein associations from aggregated protein-protein interaction data
Measurement: association by data aggregation
heat shock protein 90kDa alpha (cytosolic), class B member 1. This gene encodes a member of the heat shock protein 90 family; these proteins are involved in signal transduction, protein folding and degradation and morphological evolution. This gene encodes the constitutive form of the cytosolic 90 kDa heat-shock protein and is thought to play a role in gastric apoptosis and inflammation. Alternative splicing results in multiple transcript variants. Pseudogenes have been identified on multiple chromosomes. [provided by RefSeq, Dec 2012] (NCBI Entrez Gene Database, 3326)
Link: http://www.ncbi.nlm.nih.gov/gene/3326

Genes (137):
YWHAE HSP90AB1 CALM1 FASN TRAF2 IKBKB TAF10 ACTB EIF3M PRKACB MAPK6 RPS4X FAM162A NFKBIB PHB1 MAP3K7 AKT2 TCP1 GABARAPL1 IKBKG RPAP3 HSPH1 HES4 EIF3H RPSA
LDHA CDKN2A PPID TRADD TAB1 CHORDC1 EEF2 MGMT STUB1 GTF2E2 RIPK1 STARD13 ALDH16A1 KHDRBS2 TPM3 PSMD1 SKP1 YWHAB HSP90AA1 UBA1 MYG1 RPS6 AARS1 NFAT5 BRAF
CHUK CDC37 RPL5 NR2C2 NFKB2 ARRB2 GRB2 MAP3K8 MAP1LC3B COPS5 YWHAZ NUMA1 TBK1 ARHGAP1 AKT1 EGFR RAF1 MKNK1 STAT3 XPO1 TP53 PKM DDX24 CCNB2 PPARG
NFKB1 ESR1 MAP1LC3A SLC2A4 PSMB5 CDK9 SPTAN1 MAP3K3 DLG4 CSNK1E CDK7 PSAT1 AIP PNCK GABARAP FBXO33 MTHFD1 CSNK2A2 FLNA PRKDC CTNNB1 SNCA MDH1 MAP3K1 SLC34A1
RPL7 PGK1 MAP3K14 SUMO2 ALDOA ACTN1 TSSK6 MEPCE TP63 RELA IARS2 HIF1A GNAI2 RPS3A CFTR RPLP0 IKBKE NR3C1 MYH9 EIF4EBP1 CSNK2A1 WASL AGO2 GAPDH GPN1
RIPK3 SRC ACTG1 HNRNPA1 HSPA1A STAT1 NANS GABARAPL2 PRKCB IRS1 NFKBIE AGO1
